congenital insensitivity to pain with anhidrosis
Rattus norvegicus, Rat Genome Database disease ontology annotations

A hereditary sensory and autonomic neuropathy characterized by insensitivity to pain and anhidrosis that has material basis in homozygous or compound heterozygous mutation in the NTRK1 gene on chromosome 1q23.

Identifier: DOID:0070146
Synonyms: CIPA; congenital pain insensitivity with anhidrosis; congenital sensory neuropathy with anhidrosis; familial dysautonomia type II; hereditary sensory and autonomic neuropathy 4; hereditary sensory and autonomic neuropathy IV
Parent terms: is a hereditary sensory and autonomic neuropathy; is a autosomal recessive disease; is a anhidrosis; is a Congenital Pain Insensitivity
Evidence codes: ISO sequence orthology; ISS sequence or structural similarity

Genes annotated directly (1):
- Ntrk1 (neurotrophic receptor tyrosine kinase 1): ISO from OMIM; ISO from ClinVar PMID:0233776; ISS from MouseDO
